Organism: Homo sapiens
Source: Orphanet rare diseases and associated genes

Associated genes (9):
- AZF1: role in the phenotype, PMID:19246359
- DAZ1 (deleted in azoospermia 1): candidate gene tested, (not yet assessed) PMID:20671934 PMID:11870237
- DAZ2 (deleted in azoospermia 2): candidate gene tested, (not yet assessed) PMID:20671934 PMID:11870237
- DAZ3 (deleted in azoospermia 3): candidate gene tested, (not yet assessed) PMID:20671934 PMID:14639527
- DAZ4 (deleted in azoospermia 4): candidate gene tested, (not yet assessed) PMID:20671934 PMID:14639527
- DDX3Y (DEAD-box helicase 3 Y-linked): candidate gene tested, (not yet assessed) PMID:22537385 PMID:10767340 PMID:20671934
- RBMY1A1 (RNA binding motif protein Y-linked family 1 member A1): candidate gene tested, (not yet assessed) PMID:12525536 PMID:20671934
- TSPY1 (testis specific protein Y-linked 1): modifying germline mutation, PMID:23307928
- USP9Y (ubiquitin specific peptidase 9 Y-linked): role in the phenotype, PMID:20301513 PMID:10581029 PMID:22537385

Disease: Chromosome Y microdeletion syndrome
A genetic male infertility characterized by azoospermia or oligozoospermia due to chromosome Y microdeletion.
Identifier: ORPHA:1646
Parent terms: is a Chromosome Y structural anomaly syndrome; is a Male infertility with spermatogenesis disorder
